# mitochondrial ribosome

Organism: Bos taurus
Source: Gene Ontology annotations
Aspect: cellular component
Evidence codes: HDA high-throughput direct assay; IBA biological aspect of ancestor; IEA electronic annotation; ISS sequence or structural similarity

A ribosome found in the mitochondrion of a eukaryotic cell; contains a characteristic set of proteins distinct from those of cytosolic ribosomes.

Genes annotated directly (8):
- MRPL48 (mitochondrial ribosomal protein L48): is active in, IBA | located in, IEA; ISS
- MRPL57 (mitochondrial ribosomal protein L57): is active in, IBA | located in, HDA PMID:11402041; IEA
- MRPL51 (mitochondrial ribosomal protein L51): located in, HDA PMID:11402041; ISS; IEA
- MRPL20 (mitochondrial ribosomal protein L20): is active in, IBA | located in, ISS
- MRPL13 (mitochondrial ribosomal protein L13): located in, ISS
- MTG1 (mitochondrial ribosome associated GTPase 1): located in, ISS
- MRPL28 (mitochondrial ribosomal protein L28): located in, ISS
- MRPL49 (mitochondrial ribosomal protein L49): located in, IEA; ISS

Genes annotated directly: located in, IEA (5):
CHCHD1, DAP3, MRPL47, MRPS15, MTG2

Further genes annotated to more specific terms (69):
A0AAF6YTE4, A0ABI0NP59, E1BF33, METTL17, MRPL1, MRPL10, MRPL11, MRPL12, MRPL14, MRPL15, MRPL16, MRPL17, MRPL18, MRPL19, MRPL2, MRPL21, MRPL22, MRPL24, MRPL27, MRPL3, MRPL30, MRPL32, MRPL33, MRPL34, MRPL37,
MRPL38, MRPL39, MRPL4, MRPL40, MRPL41, MRPL42, MRPL43, MRPL44, MRPL45, MRPL46, MRPL50, MRPL52, MRPL53, MRPL54, MRPL55, MRPL58, MRPL9, MRPS10, MRPS11, MRPS12, MRPS14, MRPS16, MRPS17, MRPS18A, MRPS18B,
MRPS18C, MRPS2, MRPS21, MRPS22, MRPS23, MRPS24, MRPS25, MRPS26, MRPS27, MRPS28, MRPS30, MRPS31, MRPS33, MRPS34, MRPS35, MRPS5, MRPS6, MRPS7, MRPS9

Identifier: GO:0005761
Parent terms: is a organellar ribosome; part of mitochondrial matrix
Child terms with annotated genes: mitochondrial large ribosomal subunit (49); mitochondrial small ribosomal subunit (32)
